POU5F1 (POU class 5 homeobox 1)
Homo sapiens, ChEA3 tissue library, circulatory

Content: genes co-expressed with the factor in samples of this tissue

Co-expressed genes (300):
SLC48A1 E2F2 ZBED2 HNF1B UGT2B7 PAX2 TP73 MNX1 NOTUM FBXO2 RASGEF1C ZBED10P AUNIP S100A2 SEPTIN14P12 LARGE2 CA10 AP1M2 TINAG ZIC2 CD70 LRTM2 USP43 TERT RBM11
MANEAL KRT8 C1QL1 BEGAIN NETO1 CAPSL PSMG3 RARRES2P6 LRRN4 KREMEN2 CSPG5 PKP3 LSR CTSV NBEAP3 C1QL4 FAM241B MT1JP VSTM1 CATSPERZ SPATA33 SPINT2 UCN2 CDC42BPG ADGRB1
RP13-726E6.2 IL22RA1 NEUROG2 ARHGEF16 NCOR1P1 CATSPERQ LY6K PDZK1IP1 KHDC1L WDR62 KRT32 DLX1 TRIML1 HENMT1 HOXD11 PDZD4 PHF21B KIAA0319 RIPK4 CDK5RAP1 SYT8 INSM2 NUDT1 CYP4F29P CLDN9
RPS6KA1 SYP H2AB3 MAD2L2 GREP1 MYBL2 RP11-501C14.7 CLPSL2 DDX27 GALNT14 CDT1 PRSS22 RIMKLA TMEM52 KIF2C NMD3P1 GRIN2C HUS1B KCTD14 PRR5-ARHGAP8 TIMM50 GJB3 BRSK2 STRA13 PKMYT1
E2F1 RHEBL1 BAIAP2L1 RECQL4 AC007325.4 KISS1R TRIM7 APOBEC3B EBP OTX1 ENO1 RP4-800M22.1 HMSD IFNLR1 MACROD2 CDRT15P10 CNFN XK RBFA FBXL16 MAPK8IP2 CHAF1B PROC CCNO KLC3
TMEM89 CHTOP HOXC9 MT1XP1 RAB19 RP1-34B20.4 TUBB8B GPRC5D KRTAP2-4 CAMSAP3 MATN4 RAP1GAP SPDEF ORC6 CITED4 TRAIP LHX1 LRRC61 ELF3 KIRREL2 NELFCD MCIDAS BRD9 WWOX QPRT
MT1E HMGB2P1 RIMS3 F8A1 FAM81A ZNF593 FAM43B OVOL2 TIMM17B KRT16 GPRIN1 DBNDD2 ACAA2 PIMREG EGR4 SERPINA6 WFDC2 PRKCZ GPR3 ORC1 DPF1 FAHD2B EPHA6 RHOF CFAP144
LA16C-60H5.7 CFAP73 SPMAP2 MTG2 AKR7A3 PQBP1 TMEM191B MT2A AC016292.3 NCAPH2 HSD17B10 KLHDC4 RTN4R GAD1 ACY3 TFAP2C SETD6 HOXC13 SKA1 NSUN5 TOMM40 BCL2L12 UBE2S ADM5 TUBB8P7
CDCA5 DRC10 ELFN1 CRYBG2 SFMBT1 ATAD3B SLCO4A1 C19orf33 H2AB2 ATOH7 LAT2 RP5-1073F15.1 ACTR5 GPRC5C B4GALNT1 PLEKHG4B CHMP4C UBE2C LLGL2 ASPNAT DMKN DNAI1 AC254788.1 WRAP53 CHMP1A
NRG2 RIPPLY2 TSEN54 CCDC150 RP11-109N23.6 TRIP13 RANBP1 NFS1 CDCA8 ITPKA CENPV RHOV FAM25A NMU TONSL DISP3 IRX2-DT DLL3 KRT83 ZNF602P SLC29A2 SHISA8 FAM209A CTD-2124B8.2 RFC2
SUV39H1 MISP PSMC3IP CYC1 CORT LBX1 FAF1 RRP1 TGFA RP13-644M16.5 RHEX MVD SURF2 COCH SACK1B PADI1 TK1 SMIM45 DLX2 SFN GSS NDUFS3 HSD11B2 GRB7 PLP2
H2AX FAM156B PRKAB1 CENPM PDF ADORA1 RUMY2 ROPN1L PLPP2 SNRPB DUSP9 HMCES CTAGE8 HESX1 RP1-228P16.1 RAD54L STK32C ACOT1 CFAP90 ARHGAP8 DSC3 DDR1 TUBB8 PCNA CTU2
